GO term: intracellular water homeostasis
Species: Mus musculus
Database: Gene Ontology annotations
Description: A homeostatic process involved in the maintenance of a steady state level of water within a cell.
Identifier: GO:0009992
Synonyms: cellular water homeostasis
Parent terms: is a cell volume homeostasis; is a intracellular chemical homeostasis
Aspect: biological process
Evidence codes: IBA biological aspect of ancestor; IDA direct assay; IEA electronic annotation; IMP mutant phenotype; ISO sequence orthology; ISS sequence or structural similarity

Genes annotated directly (10):
- Fshr (follicle stimulating hormone receptor): acts upstream of or within, IMP (occurs in Sertoli cell; occurs in seminiferous tubule) PMID:14998910
- Aqp11 (aquaporin 11): involved in, IDA PMID:21118806; IDA PMID:21251984; IBA; IEA; 1 more
- Cln3 (CLN3 lysosomal/endosomal transmembrane protein, battenin): involved in, IMP PMID:20219947
- Aqp1 (aquaporin 1): involved in, ISS; IEA; ISO
- Sctr (secretin receptor): involved in, IMP PMID:17283064
- Sct (secretin): involved in, ISS; ISO; IEA
- Aqp12 (aquaporin 12): involved in, IBA
- Aqp4 (aquaporin 4): involved in, IDA PMID:18286643; ISO; IEA
- Anxa7 (annexin A7): acts upstream of or within, IMP (occurs in erythrocyte) PMID:12925238
- Slc6a12 (solute carrier family 6 (neurotransmitter transporter, betaine/GABA), member 12): involved in, ISO
